microRNA set: GO0001047 core promoter binding
Species: Homo sapiens
Database: miEAA, miRWalk GO mature

microRNAs (106):
hsa-miR-149-5p hsa-miR-182-5p hsa-miR-200c-3p hsa-miR-374a-5p hsa-miR-30c-5p hsa-miR-106b-5p hsa-miR-103a-3p hsa-miR-362-3p hsa-miR-34a-5p hsa-let-7b hsa-let-7a-5p hsa-miR-569 hsa-let-7e-5p hsa-miR-30d-5p hsa-miR-30a-3p hsa-miR-27b-3p hsa-let-7d-5p hsa-miR-26b-5p hsa-miR-30a-5p hsa-miR-100-5p hsa-miR-141-3p hsa-miR-193b-3p hsa-let-7c hsa-miR-22-3p hsa-miR-34b-3p
hsa-miR-23b-3p hsa-miR-205-5p hsa-miR-138-5p hsa-miR-101-3p hsa-miR-484 hsa-miR-203a-3p hsa-miR-155-5p hsa-miR-125b-5p hsa-miR-1229-3p hsa-let-7g-5p hsa-miR-92b-3p hsa-miR-21-5p hsa-miR-223-3p hsa-miR-26a-5p hsa-miR-331-3p hsa-miR-215-5p hsa-miR-92a-3p hsa-miR-296-3p hsa-miR-149-3p hsa-miR-129-5p hsa-miR-196a-5p hsa-miR-671-5p hsa-miR-335-5p hsa-miR-194-5p hsa-miR-20a-5p
hsa-let-7e hsa-miR-181d-5p hsa-miR-93-5p hsa-miR-326 hsa-miR-99a-5p hsa-miR-17-5p hsa-miR-675-5p hsa-miR-124-3p hsa-miR-9-5p hsa-miR-217-5p hsa-miR-429 hsa-miR-449a hsa-let-7g hsa-miR-760 hsa-miR-195-5p hsa-let-7c-5p hsa-miR-185-5p hsa-miR-144-3p hsa-miR-126-3p hsa-miR-98-5p hsa-miR-181a-5p hsa-miR-449b-5p hsa-miR-320a-3p hsa-miR-221-3p hsa-miR-181b-5p
hsa-miR-199a-5p hsa-miR-25-3p hsa-miR-132-3p hsa-miR-140-5p hsa-miR-330-3p hsa-miR-590-3p hsa-miR-150-5p hsa-miR-424-5p hsa-miR-10a-5p hsa-let-7b-5p hsa-miR-212-3p hsa-miR-7-5p hsa-miR-106a-5p hsa-miR-128-3p hsa-miR-204-5p hsa-miR-96-5p hsa-miR-130b-3p hsa-miR-24-3p hsa-miR-210-3p hsa-miR-214-3p hsa-miR-34c-5p hsa-miR-192-5p hsa-miR-16-5p hsa-miR-200b-3p hsa-miR-10b-5p
hsa-miR-32-5p hsa-miR-370-3p hsa-let-7f-5p hsa-miR-331-5p hsa-miR-130b-5p hsa-miR-615-3p
